Gene set: Isoorientin CTD 00002423
Species: Homo sapiens
Database: Enrichr library DSigDB
Set type: genes related to a drug: targets, kinase assay hits, perturbation signatures and literature links
Resource: http://tanlab.ucdenver.edu/DSigDB/DSigDBv1.0/

Genes (16):
ABL1, AKT1, APOBEC3G, DLD, GFER, KDM4A, L3MBTL1, MAPK1, MAPK3, POLB, POLH, POLI, POLK, PSIP1, RACGAP1, RIN1
